Organism: Macaca mulatta
Source: Gene Ontology annotations
Aspect: biological process
Evidence codes: IEA electronic annotation

Genes annotated directly (1):
- SIX4 (SIX homeobox 4): involved in, IEA

GO term: skeletal muscle fiber differentiation
The process in which a relatively unspecialized cell acquires specialized features of a skeletal muscle fiber cell. Skeletal muscle fiber differentiation starts with myoblast fusion and the appearance of specific cell markers (this is the cell development step). Then individual skeletal muscle fibers fuse to form bigger myotubes and start to contract.
Identifier: GO:0098528
Parent terms: is a myotube differentiation; is a skeletal muscle cell differentiation
